regulation of interleukin-2 secretion
Homo sapiens, Harmonizome dataset GO Biological Process Annotations 2015

Any process that modulates the frequency, rate or extent of interleukin-2 secretion. (Gene Ontology, GO_1900040)

Link: http://amigo.geneontology.org/amigo/term/GO:1900040
Set type: biological process

Genes (7):
ABL1, ABL2, CARMIL2, CD276, CD34, TRIM27, VTCN1
